Organism: Homo sapiens
Source: Probes & Drugs

Targets (4):
- MPI (mannose phosphate isomerase): biochemical pActivity 4.21
- MVAD: biochemical pActivity 4.61
- PHOSPHO1 (phosphoethanolamine/phosphocholine phosphatase 1): biochemical pActivity 6.86
- PMM2 (phosphomannomutase 2): biochemical pActivity 4.12

Compound: ML086
